# abnormal ureter development

Organism: Mus musculus (genes given as human orthologs)
Source: Harmonizome dataset MPO Gene-Phenotype Associations
Set type: phenotype
Association: gene-phenotype associations from phenotyping studies of knockout mice
Measurement: association by various assays depending on phenotype

any anomaly in the differentiation of the tube that conducts the urine from the renal pelvis to the bladder (Mammalian Phenotype Ontology, MP_0003672)

Genes (11):
AGTR2, ITGA8, FSTL1, DLG1, TSHZ3, GATA2, BMP4, PDGFRA, RET, SPRY1, FOXC1

Link: http://www.informatics.jax.org/searches/Phat.cgi?id=MP:0003672
